microRNA set: hypoxanthine phosphoribosyltransferase activity (GO:0004422)
Species: Homo sapiens
Database: miEAA, GO Annotations indirect mature

microRNAs (50):
- hsa-miR-103a-3p
- hsa-miR-107
- hsa-miR-130a-3p
- hsa-miR-130b-3p
- hsa-miR-193b-3p
- hsa-miR-19a-3p
- hsa-miR-19b-3p
- hsa-miR-301a-3p
- hsa-miR-301b-3p
- hsa-miR-30c-5p
- hsa-miR-34a-5p
- hsa-miR-3666
- hsa-miR-4263
- hsa-miR-4282
- hsa-miR-4295
- hsa-miR-4509
- hsa-miR-454-3p
- hsa-miR-4671-3p
- hsa-miR-4744
- hsa-miR-4799-5p
- hsa-miR-548a-5p
- hsa-miR-548ab
- hsa-miR-548ad-5p
- hsa-miR-548ae-5p
- hsa-miR-548ak
- hsa-miR-548am-5p
- hsa-miR-548ap-5p
- hsa-miR-548aq-5p
- hsa-miR-548ar-5p
- hsa-miR-548as-5p
- hsa-miR-548au-5p
- hsa-miR-548av-5p
- hsa-miR-548ay-5p
- hsa-miR-548b-5p
- hsa-miR-548bb-5p
- hsa-miR-548c-5p
- hsa-miR-548d-5p
- hsa-miR-548h-5p
- hsa-miR-548i
- hsa-miR-548j-5p
- hsa-miR-548k
- hsa-miR-548l
- hsa-miR-548o-5p
- hsa-miR-548w
- hsa-miR-548y
- hsa-miR-559
- hsa-miR-576-5p
- hsa-miR-577
- hsa-miR-651-5p
- hsa-miR-8054
